defense response to gram-negative bacterium
Homo sapiens, Harmonizome dataset GO Biological Process Annotations 2015

Reactions triggered in response to the presence of a Gram-negative bacterium that act to protect the cell or organism. (Gene Ontology, GO_0050829)

Link: http://amigo.geneontology.org/amigo/term/GO:0050829
Set type: biological process

Genes (31):
AZU1, BPI, CAMP, CD160, CD4, CHGA, DROSHA, FCN2, IL12B, IL22RA1, IL23A, IL23R, IL6, IL6R, LBP, MMP7, MR1, NLRP10, NOS2, OPTN, PELI3, PYCARD, RNASE7, S100A7, SELP,
SERPINE1, SLC11A1, SSC5D, TLR4, TLR9, TNFRSF14
